Set: TG(15:0/20:5(5Z,8Z,11Z,14Z,17Z)/18:2(9Z,12Z))
Species: Homo sapiens
Database: Harmonizome dataset HMDB Metabolites of Enzymes
Link: http://www.hmdb.ca/metabolites/HMDB43728
Set type: metabolite
Association: protein-metabolite associations by manual literature curation
Measurement: association by literature curation

Genes (34):
- PLB1 (phospholipase B1)
- MOGAT1 (monoacylglycerol O-acyltransferase 1)
- MTTP (microsomal triglyceride transfer protein)
- SLC27A1 (solute carrier family 27 member 1)
- P4HB (prolyl 4-hydroxylase subunit beta)
- MGLL (monoglyceride lipase)
- DGAT1 (diacylglycerol O-acyltransferase 1)
- CPT1B (carnitine palmitoyltransferase 1B)
- CEL (carboxyl ester lipase)
- APOC3 (apolipoprotein C3)
- CPT2 (carnitine palmitoyltransferase 2)
- PNPLA4 (patatin like domain 4, phospholipase and triacylglycerol lipase)
- CPT1A (carnitine palmitoyltransferase 1A)
- APOA5 (apolipoprotein A5)
- LIPA (lipase A, lysosomal acid type)
- APOA4 (apolipoprotein A4)
- LPL (lipoprotein lipase)
- PNLIPRP1 (pancreatic lipase related protein 1)
- PNLIP (pancreatic lipase)
- MOGAT3 (monoacylglycerol O-acyltransferase 3)
- CD36 (CD36 molecule (CD36 blood group))
- APOB (apolipoprotein B)
- MOGAT2 (monoacylglycerol O-acyltransferase 2)
- PNPLA3 (patatin like domain 3, 1-acylglycerol-3-phosphate O-acyltransferase)
- PNLIPRP2 (pancreatic lipase related protein 2 (gene/pseudogene))
- LIPF (lipase F, gastric type)
- CES1 (carboxylesterase 1)
- CETP (cholesteryl ester transfer protein)
- LIPE (lipase E, hormone sensitive type)
- APOE (apolipoprotein E)
- LIPG (lipase G, endothelial type)
- APOA1 (apolipoprotein A1)
- DGAT2 (diacylglycerol O-acyltransferase 2)
- LIPC (lipase C, hepatic type)
